# SARAKALIM

Organism: Homo sapiens
Source: DGIdb

Targets (4):
- ABCC8 (ATP binding cassette subfamily C member 8): potentiator; ChEMBL
- ABCC9 (ATP binding cassette subfamily C member 9): potentiator; ChEMBL
- KCNJ11 (potassium inwardly rectifying channel subfamily J member 11): potentiator; ChEMBL
- KCNJ8 (potassium inwardly rectifying channel subfamily J member 8): potentiator; ChEMBL
